Disease: Idiopathic Basal Ganglia Calcification 9
Species: Rattus norvegicus
Database: Rat Genome Database disease ontology annotations
Description: This disease is characterized by a combination of features including ataxia, parkinsonism, headache, and psychiatric and cognitive deficits.
Identifier: DOID:9008685
Synonyms: BASAL GANGLIA CALCIFICATION, IDIOPATHIC, 9, AUTOSOMAL RECESSIVE; IBGC9
Parent terms: is a basal ganglia calcification
Evidence codes: ISO sequence orthology

Genes annotated directly (1):
- Naa60 (N(alpha)-acetyltransferase 60, NatF catalytic subunit): ISO from ClinVar; ISO from OMIM
